GO term: ethanolamine-phosphate phospho-lyase activity
Species: Sus scrofa
Database: Gene Ontology annotations
Description: Catalysis of the reaction: H2O + phosphoethanolamine = acetaldehyde + NH4 + phosphate.
Identifier: GO:0050459
Parent terms: is a carbon-oxygen lyase activity, acting on phosphates
Aspect: molecular function
Evidence codes: IBA biological aspect of ancestor; IEA electronic annotation

Genes annotated directly (1):
- ETNPPL (ethanolamine-phosphate phospho-lyase): enables, IEA; IBA
